Gene set: LN-18
Species: Homo sapiens
Database: Harmonizome dataset COSMIC Cell Line Gene CNV Profiles
Description: Human brain, cerebrum; right temporal lobe, glioblastoma; glioma; grade IV cell line; established from a 65 years old white male. (BRENDA Tissue and Enzyme Source Ontology, BTO_0002005)
Set type: cell line
Association: gene-cell line associations by copy number variation of gene across cell lines
Measurement: copy number variation by microarray

High copy number (91):
ZCCHC14 ANKRD26P1 JPH3 SHCBP1 MAP1LC3B PHKB IRX3 LOC100507577 NETO2 VPS35 MIR548AE2 HDIP1 FBXO31 LONP2 MYLK3 ABCC12 ORC6 ABCC11 MTHFSD LOC146513 LINC00917 FOXF1 GPT2 SIAH1 FENDRR
DNAJA2 FOXL1 FLJ30679 FOXC2 ITFG1 N4BP1 LOC283914 MIR4503 CRPPA MEOX2 PAX9 ANKMY2 NKX2-1 SLC25A21-AS1 LRRC72 NKX2-8 MIPOL1 SOSTDC1 SFTA3 SLC25A21 PKD1L2 C16orf95 GCSH FTO CDH8
C16orf46 ATMIN GLG1 PSMD7 RFWD3 ZNRF1 GABARAPL2 ZFP1 CFDP1 TMEM170A CTRB1 CHST6 CLEC18B CMC2 LDHD LOC283922 BCAR1 CENPN MLKL CTRB2 ADAT1 ZFHX3 LOC100506172 WDR59 FA2H
HCCAT5 CHST5 KARS1 TERF2IP TMEM231 CNTNAP4 LINC00221 LOC146481 LOC100130700 BZW2 IGHG1 IGHE IGHD ADAM6 FAM30A LINC00226

Low copy number (33):
- SLC24A2 (solute carrier family 24 member 2)
- OR52N5 (olfactory receptor family 52 subfamily N member 5)
- MIR4473 (microRNA 4473)
- MLLT3 (MLLT3 super elongation complex subunit)
- MIR4474 (microRNA 4474)
- MIR491 (microRNA 491)
- SNORA30 (small nucleolar RNA, H/ACA box 30)
- LOC100506422
- TUSC1 (tumor suppressor candidate 1)
- FOCAD (focadhesin)
- HACD4 (3-hydroxyacyl-CoA dehydratase 4)
- IFNB1 (interferon beta 1)
- IFNW1 (interferon omega 1)
- IZUMO3 (IZUMO family member 3)
- IFNA21 (interferon alpha 21)
- IFNA4 (interferon alpha 4)
- IFNA17 (interferon alpha 17)
- IFNA16 (interferon alpha 16)
- FFAR3 (free fatty acid receptor 3)
- IFNA10 (interferon alpha 10)
- IFNA7 (interferon alpha 7)
- IFNA14 (interferon alpha 14)
- IFNA22P (interferon alpha 22, pseudogene)
- IFNA5 (interferon alpha 5)
- KLHL9 (kelch like family member 9)
- ELAVL2 (ELAV like RNA binding protein 2)
- IFNA6 (interferon alpha 6)
- IFNA13 (interferon alpha 13)
- IFNA2 (interferon alpha 2)
- OR52N1 (olfactory receptor family 52 subfamily N member 1)
- IFNA8 (interferon alpha 8)
- IFNA1 (interferon alpha 1)
- IFNE (interferon epsilon)
